Organism: Homo sapiens
Source: Harmonizome dataset GeneSigDB Published Gene Signatures
Set type: PubMedID
Association: gene-PubMedID associations by PubMedID of publication reporting gene signature
Measurement: association by data aggregation

Genes (65):
TAGLN SLITRK5 SCD TIMP2 ERG28 FGF2 CHN1 SMYD5 MYL9 NXPE3 LSS GCLM KCTD12 PAPSS2 TPM1 NQO1 ZSCAN32 ATR WDR77 MEST CDC42BPB G6PD SLC60A2 ID3 GTF3C1
FZD2 ACTN4 LDLR PDE4B CPA4 SRSF1 OGT ITGA4 BMP2K ALDH3A2 TACSTD2 NRG1 DTD1 TLE4 C11orf71 LAPTM4B IDE RBM5 TOP3B SLC25A14 HSPA2 H2BC9 CALD1 DCN RBM14
CDC42BPA FBN2 RHOBTB3 JAG1 KLC1 NFATC3 H3C10 UBAP2L NOL6 RTL10 KDM6A GPC1 VCP WDR46 CXCL5

Gene set: 15744745-Table2b
Study: PMID:15744745
Link: http://genesigdb.org/genesigdb/signaturedetail.jsp?signatureId=15744745-Table2b
